abnormal nephrogenic mesenchyme morphogenesis
Mus musculus, Mouse Genome Informatics, Mammalian Phenotype annotations of single-gene genotypes

any structural anomaly of the embryonic connective tissue made up of loosely aggregated mesenchymal cells, supported by interlaminar jelly, that gives rise to the developing nephron

Identifier: MP:0010987
Parent terms: is a abnormal kidney mesenchyme morphology

Genes whose perturbation gives this phenotype (5):
- Fgfrl1 (fibroblast growth factor receptor-like 1): Fgfrl1<tm1True>/Fgfrl1<tm1True> PMID:19715689
- Pbx1 (pre B cell leukemia homeobox 1): Pbx1<tm1Mlc>/Pbx1<tm1Mlc> PMID:12591246
- Osr1 (odd-skipped related transcription factor 1): Osr1<tm1Jian>/Osr1<tm1Jian> PMID:16223478
- Foxd1 (forkhead box D1): Foxd1<tm1Lai>/Foxd1<tm1Lai> PMID:8666231
- Wnt4 (WNT family member 4): Wnt4<tm1Amc>/Wnt4<tm1Amc> PMID:7990960
